Hereditary neuropathy with liability to pressure palsy
Homo sapiens, Enrichr library Rare Diseases AutoRIF Gene Lists

Set type: genes associated with a disease
Resource: https://amp.pharm.mssm.edu/geneshot/

Genes (34):
ANK3 CCS CNTNAP1 CRP DHH ERBB2 FBXW10B GALE GJB1 HS3ST3B1 LITAF MAD2L1BP MAG MFN2 MPG MPZ MTOR MVD NAPB NFASC NODAL NOTO PAK1 PALM PI3
PMP22 PTEN PXMP2 RHO SEPTIN9 SH3TC2 SLA TEKT3 VILL
